GO term: phosphatidylglycerol binding
Species: Escherichia coli K-12
Database: Gene Ontology annotations
Description: Binding to phosphatidylglycerol.
Identifier: GO:1901611
Parent terms: is a phospholipid binding; is a anion binding
Child terms with annotated genes: cardiolipin binding (3)
Aspect: molecular function
Evidence codes: IDA direct assay

Genes annotated directly (1):
- ubiG (bifunctional 3-demethylubiquinone-8 3-O-methyltransferase and 2-octaprenyl-6-hydroxyphenol methylase): enables, IDA PMID:26251450

Further genes annotated to more specific terms (3):
- bamE (outer membrane protein assembly factor BamE)
- murJ (lipid II flippase MurJ)
- nhaA (Na(+):H(+) antiporter NhaA)
